# increased parametrial fat pad weight

Organism: Mus musculus
Source: Mouse Genome Informatics, Mammalian Phenotype annotations of single-gene genotypes

greater than average weight of the encapsulated adipose tissue associated with the extension of the subserous coat of the uterus laterally between the layers of the broad ligament

Genes whose perturbation gives this phenotype (5):
- Adrb3 (adrenergic receptor, beta 3): Adrb3<tm1Lowl>/Adrb3<tm1Lowl> PMID:7493988
- Cdkn1a (cyclin dependent kinase inhibitor 1A): Cdkn1a<tm1Tyj>/Cdkn1a<tm1Tyj> PMID:15469964
- Cdkn1b (cyclin dependent kinase inhibitor 1B): Cdkn1b<tm1Ako>/Cdkn1b<tm1Ako> PMID:15469964
- Esr1 (estrogen receptor 1 (alpha)): Esr1<tm1Ksk>/Esr1<tm1Ksk> PMID:11070086
- Tbc1d4 (TBC1 domain family, member 4): Tbc1d4<tm1Lex>/Tbc1d4<tm1Lex> PMID:23011063

Identifier: MP:0009300
Synonyms: increased parametrial fat depot weight
Parent terms: is a abnormal parametrial fat pad morphology
